acylglycerol catabolic process
Macaca mulatta, Gene Ontology annotations

The chemical reactions and pathways resulting in the breakdown of acylglycerol, any mono-, di- or triester of glycerol with (one or more) fatty acids.

Identifier: GO:0046464
Synonyms: acylglycerol breakdown; acylglycerol catabolism; acylglycerol degradation
Parent terms: is a acylglycerol metabolic process; is a neutral lipid catabolic process; is a glycerolipid catabolic process
Child terms with annotated genes: triglyceride catabolic process (20); diacylglycerol catabolic process (5); monoacylglycerol catabolic process (6)
Aspect: biological process
Evidence codes: IBA biological aspect of ancestor; IEA electronic annotation

Genes annotated directly (5):
- ABHD12 (abhydrolase domain containing 12, lysophospholipase): involved in, IEA
- ABHD2 (abhydrolase domain containing 2, acylglycerol lipase): involved in, IBA; IEA
- LYPLA2 (lysophospholipase 2): involved in, IEA
- MGLL (monoglyceride lipase): involved in, IEA
- ABHD6 (abhydrolase domain containing 6, acylglycerol lipase): involved in, IBA; IEA

Further genes annotated to more specific terms (27):
CPS1 PNLIPRP2 A0A5F8AAQ7 ABHD12B AADAC LIPC APOA2 FABP6 LIPE PNLIPRP1 APOA5 PNPLA4 DAGLB LIPG LPL FABP1 PNPLA2 FABP4 ABHD16B PNPLA5 PNLIPRP3 PNPLA3 DAGLA ABHD16A DGKD
PNLIP PNPLA1
